Gene set: IRF4 TARGET MM B CELL ACTIVATION
Species: Homo sapiens
Database: SignatureDB (Staudt laboratory)

Genes (81):
ACP1, AHCY, ALDOC, ATP5F1D, AURKA, B3GNT1, BCL2, BMP6, BSPRY, GID4, HILPDA, CANX, CASP3, CAV1, CCL3, CCNC, ADGRE5, CFLAR, COMMD3-BMI1, CTH, CYCS, CYP51A1, DNAJC25-GNG10, EIF2S2, ELL2, FADS1, FDFT1, GARS1, GART, GFOD1, GNPDA1, GRSF1, GTF2H2, GTF2IRD1, HIVEP2, HK2, HMBS, HMGCR, IDH1, INSIG1, IRF4, KRAS, KTN1, LDHA, LDLR, LONP1, MARS1, ME2, MVK, MYC, NDRG1, OSBPL8, PAICS, PAM, PGK1, PNP, PRPF40A, RIN2, RPP30, MSMO1, SCD, SEPTIN11, SLAMF7, SLC31A1, SLC3A2, SNX9, SQLE, SRPK1, ST3GAL1, TAGLN2, TBC1D8, TERT, TIMP2, TNFRSF12A, UAP1, UCK2, VDAC1, VDAC3, VEGFA, XPOT, YARS1
